Gene list: mitochondrial envelope (GO:0005740)
Species: Danio rerio
Database: FishEnrichr library GO Cellular Component 2018
Set type: genes annotated to a Gene Ontology cellular component

Genes (15):
- agk (acylglycerol kinase)
- chchd4a (coiled-coil-helix-coiled-coil-helix domain containing 4a)
- cmc4 (C-X9-C motif containing 4)
- cox17 (cytochrome c oxidase copper chaperone COX17)
- cox19 (cytochrome c oxidase assembly factor COX19)
- micu1 (mitochondrial calcium uptake 1)
- nln (neurolysin (metallopeptidase M3 family))
- prelid1a (PRELI domain containing 1a)
- prelid1b (PRELI domain containing 1b)
- prelid3a (PRELI domain containing 3A)
- prelid3b (PRELI domain containing 3)
- sdhaf3 (succinate dehydrogenase complex assembly factor 3)
- smpd5 (sphingomyelin phosphodiesterase 5)
- thop1 (thimet oligopeptidase 1)
- uqcc2 (ubiquinol-cytochrome c reductase complex assembly factor 2)
